Phenotype: increased duration of protein localization to mitotic nuclear bridge
Species: Schizosaccharomyces pombe
Database: PomBase single-locus phenotype annotations
Description: A cell phenotype observed in the vegetative growth phase of the life cycle in which one or more proteins is localized to the mitotic nuclear bridge for a longer time than normal.
Identifier: FYPO:0007545
Synonyms: increased duration of protein localisation to mitotic nuclear bridge; increased duration of protein localization to mitotic nuclear bridge during mitotic anaphase B; increased duration of protein localization to mitotic nuclear bridge during vegetative growth; prolonged protein localization to mitotic nuclear bridge
Parent terms: is a abnormal protein localization to nucleus during vegetative growth

Genes whose perturbation gives this phenotype (1):
- imp1 (importin alpha family nuclear import signal receptor adaptor Imp1): imp1delta (deletion, microscopy) PMID:32502403
